Organism: Macaca mulatta
Source: Gene Ontology annotations
Aspect: biological process
Evidence codes: IEA electronic annotation

Genes annotated directly (1):
- RUFY4 (RUN and FYVE domain containing 4): involved in, IEA

GO term: positive regulation of retrograde axon cargo transport
Any process that activates or increases the frequency, rate or extent of retrograde axon cargo transport.
Identifier: GO:2001019
Synonyms: positive regulation of retrograde axonal transport
Parent terms: is a positive regulation of intracellular transport; is a regulation of retrograde axon cargo transport
Regulates: positively regulates retrograde axonal transport
